# phosphatidic acid binding (GO:0070300)

Organism: Rattus norvegicus
Source: miEAA, GO Annotations indirect mature

microRNAs (1):
rno-miR-24-3p
